Organism: Homo sapiens
Source: ChIP-Atlas target genes
Method: ChIP-seq peaks within 1 kb of the transcription start site, averaged over public experiments; at most 1,000 genes are listed

Genes ranked by mean peak score (1000):
HDX, RP1L1, NPAS4, RBM8A, SUPT7L, SLC4A1AP, UTP3, LIN37, PVALEF, LMTK1, CCDC146, WDR74, ABCF2, RPA3, CLPB, PPRC1, UBE2T, TNFRSF19, VCP, LFNG, FOXO3B, PCARE, TRIP4, PES1, MAP3K3,
EIF5A2, ZNF56P, GOLGB1, ZNG1E, ZNG1C, H4C15, H4C14, APH1A, DCLRE1B, AP4B1, ZNF286A, TFPT, PRPF31, CALCOCO1, RBP3, SEMA5B, KHSRP, CHCHD2, POC5, SLC33A1, EXD2, RAPGEF2, CCDC174, MALSU1, SULT2B1,
FAM227B, DTWD1, MBTPS2, TMED7-TICAM2, TMED7, INTS5, ZNG1F, ALK, DNAJC25-GNG10, DNAJC25, PPP6R1, TTF2, SMARCD2, BRD4, JMJD1C, IQCF6, COPS4, BPGM, COX7A2L, ZNG1B, MTF2, DUS3L, FAM185A, RBBP5, PIGL,
CFAP20, DBH, TSLIG1, RBBP4, RPS15, RNF187, CBFA2T2, TMTC3, LOC100289561, CEP290, LIMCH1, B3GALNT2, RWDD1, ZNF391, UTP25, UBAP1, SF1, SSUH2, COX16, NMT1, DCAKD, RAB39B, LRP6, MPI, WASF2,
ZBED4, VPS50, HEPACAM2, KIFC1, CYCS, SMG5, KRR1, CALR3, C19orf44, RPL35A, DRC9, HIKESHI, RPS6, C3orf86P, WDPCP, MDH1, RPS7, SART1, ZNG1A, OSGEP, NUF2, APEX1, MYOM3, ZNF574, RTTN,
UMAD1, RBM48, PEX1, PA2G4, TTI2, SLC25A44, TP53I3, ZSCAN25, SPINK4, PPP1R11, SLC30A6, SCRN1, NDUFS2, IPMK, CISD1, ZNF491, GFRA3, XAB2, SRP9, SDHAF3, ZFYVE27, RPL27, EIF2D, CAPNS1, CROCC,
AQR, TRIP11, ZNF862, ZNF668, SCNM1, MITD1, LYSMD1, FNIP2, ABCA7, PRPSAP1, EXOSC5, BCKDHA, HNRNPA0, NFE2L1, PSMB4, FEM1A, SUGCT, SKA2, PRR11, MPLKIP, RIOK2, CALM2, SCYL3, PHB1, MRPS23,
GBA1, DDX50, TIMM9, SP2, KIAA0586, HACD2, RPS13, STAT3, DROSHA, C5orf22, PIKFYVE, TUT1, ATG4C, OXNAD1, HDAC9, DPH3, C11orf96, SF3B6, RPS11, KHDC4, FAM228B, NDUFA2, KDSR, IK, MCF2L,
SLC35B1, NUP85, ACBD4, PRCC, TTC13, SHF, RPS27, ICA1, HDGFL2, U2AF2, KIF6, RNF181, FH, DDX42, CDC27, CCDC47, TCF3, RC3H2, RUNX1T1, RBM45, WBP11, SLC18A1, C12orf60, ZNF609, CEP128,
ZBTB18, SPHK2, RPL18, JTB, PDE6D, COPS7B, MRPL24, SEC62, MYL12A, HSD17B7, TDRKH, MEMO1, FDPS, HNMT, GORASP2, ZFYVE1, RPGRIP1L, FTO, ABCA12, DNAJC2, MMACHC, CCDC163, PCNX3, MAP3K11, SCHIP1,
HDAC8, XPNPEP2, TMBIM6, PSMD9, LSM5, HPD, FGD4, SNRPE, ITGB3BP, EFCAB7, ST7, ZNF595, WDR11, PARK7, NVL, COX8A, CCSER1, CCDC59, ZBTB3, ADAR, UTP11, IFTAP, ENDOV, SF3B5, TMA16,
ACTA2, UBQLN4, TPD52L2, LAMTOR2, TMEM259, SIRT4, ARNT, PPP2CA, IFT56, TSACC, CCT3, LIMA1, GOSR2, PPIP5K2, GIN1, LUC7L2, FMC1-LUC7L2, FMC1, TADA1, SRRT, ZMPSTE24, IFT172, DAND5, BDNF, RPL7,
RDH10, PSMA5, POLD2, COQ10B, TMX3, CCDC102B, ACOT11, XKR7, PPP1R12B, MTIF2, GOLPH3L, DDX11, RDH5, MATR3, REPIN1, NR1H3, ACVR1, ACP2, TIMM17A, GTF2H3, EIF2B1, DSCAML1, ZBTB38, POM121, DHX9,
ZNF2, SNX17, EIF2B4, WDR36, LAS1L, GNAI2, CDK5RAP1, RD3, DMAC2, CBX5, AURKAIP1, STXBP4, COX11, ZNF260, POLR2B, PNPO, NOA1, N4BP2L2, FHL2, ZBED8L, TSSC4, REXO4, ZNHIT3, MTFR2, RUMY3,
SSBP1, IFRD2, FNBP4, TMEM97, CLASP2, ZNF680, PNPLA6, KNL1, CDC25A, P2RY6, EXO1, CLP1, CEBPZ, LRCH4, FBXO24, BMS1, RAD51AP1, INTS2, FAM133B, FERRY3, LAMTOR5, HEXIM2, DDHD2, POU2F1, HSPB1,
GALK2, COPS2, ATP5MC2, FUBP1, DNAJB4, COX6A1, ARL14EP, RBM27, MRPL48, CYP51A1, ZNF235, SLC25A53, RNF139, POC1B-GALNT4, KDM5C, TATDN3, NSL1, TDP1, POPDC2, OXSR1, EFCAB11, RAB3GAP2, GOT2, DOK6, ZNF79,
SFSWAP, PLA2G12B, GABPB2, CCNL1, USP1, RINT1, POLR1F, NBPF1, MRPS33, ELAVL2, CENPF, USPL1, RPS6KB2, PHOX2B, HMGB1, ATP5F1B, TXNL4B, STEAP3, PPOX, DHX38, TRMT10A, RUVBL1, MTTP, KRABD2, ZNF92,
POLDIP3, PDCD11, NDUFAF5, LCLAT1, ESF1, DIABLO, ATP5MK, PSMD3, CXCR6, C2CD2L, RPS26, NDUFS3, KBTBD4, CNRIP1, ARHGAP26, UBR2, TIMM22, YBX1, HAX1, CCNG2, HNRNPH2, EMC9, CCPG1, PIERCE2, ZNF738,
ZNF226, SRSF1, NUP42, BRIX1, DPP9, BTRC, TMEM102, NPEPPS, ZNF26, RANBP2, PRELID3A, RIMOC1, ZNF564, TMEM168, SRSF11, LRRC40, GTF2H4, AP3S2, RPS12, RIMBP2, NUP205, ELAVL4, C5orf15, C1orf74, ADCK1,
THAP1, KDM3A, KDM1A, TIMM23, RPLP0, NCLN, MVB12A, MMADHC, CDIPT, ZNRD2, ZNF573, SETDB1, RPL24, RGS5, POGLUT3, OS9, MRPS30, ZNF331, TMEM248, PIN4, NDUFC2-KCTD14, NDUFC2, MPND, INTS4, GID4,
EIF1AD, BANF1, ATPAF2, SUFU, SERPINF1, NIP7, METTL18, HNRNPD, DESI2, COG8, FIRRM, ACTR1A, H4C3, ADGRL2, SRSF7, SF3A3, RMDN2, GTF2F2, TRIM2, THG1L, POLR2J3, ZNF589, PSMC4, EIF4G2, ATL3,
VMP1, SPEF2, PTRH2, PLCD4, TNNT2, MRPL1, TMEM18, SMG7, SLC19A2, NT5C3A, LITAF, BAZ2A, SLC1A5, POLG, PIP4P1, MYO1E, AP1G1, TJAP1, SELENOI, PITHD1, CEP192, BSDC1, AMMECR1L, ADGRF3, YTHDF2,
RANBP3, DHX40, WHAMM, MLLT11, FBXW7, CUEDC2, CDC42SE1, UBB, PNPT1, LARS1, GRWD1, DCAF8, CHN1, ZMAT4, YAE1, SRRM1, PRSS3, MRPL53, BOD1L1, PCGF1, MRO, ZNF138, UIMC1, SNRPC, SLC25A25,
RPL37, KLHL12, CLVS1, CLDN12, ADAT1, TMEM115, FANCF, RPL15, RAB5B, NKIRAS1, ZBTB6, SRPRB, DDX1, NECAP1, HIGD2B, BBS4, SEMA3D, PTPN4, NUP133, GABPB1, ZNF107, SRGAP2, MRPL12, METTL1, RUMY1,
EEF1AKMT3, DEDD, ANAPC5, USP36, SOX6, SMARCD3, PEX39, C11orf58, ATR, TIA1, TBC1D19, PCM1, ZDHHC16, USP42, TMEM9, THAP5, FAF2, EXOSC1, DNAJB9, CTDSPL2, ZNF737, ZNF143, WWOX, TTC31, PAFAH2,
DDX41, CHD7, CCDC142, ZNF566, LUC7L3, DHX8, DCP1A, ZFYVE19, UBE3B, STPG1, AFG2B, SH2B1, NUDCD1, NIPAL3, GATM, DUSP12, DNAJC17, ZNF790, ZNF345, TTC32, SPG11, MOCS2, MFN1, GATAD2B, ZNF354C,
TRMT61B, TIMM44, RHOBTB1, PRPF4, HNRNPUL1, CHCHD3, CDC26, RUFY3, DDX5, CCDC15, TRMO, ARIH1, AMPD3, TCERG1, SCAMP3, RPL38, QTRT2, PCNA, MPV17L2, CDCA7, CCDC191, SLX1B, SLX1A, RAMAC, PHF12,
H4C5, GAN, EIF4A2, DDX23, CCNT1, BOLA2B, BOLA2-SMG1P6, BOLA2, AK2, SPAG8, CREBL2, VTA1, TMEM109, RBM7, RAB30, NMBR, HERPUD2, ESD, CUL5, CCDC30, C11orf71, AIFM1, GMEB1, TACO1, STYXL1,
PCNX4, MAP2, KLHL27, INVS, ERP44, CDK20, AGFG2, PRKCI, POLR3B, PNO1, PDAP1, GOSR1, ENSA, CBLL1, BUD31, ZNF846, ZNF408, SNRPB, RIMS2, ARHGAP1, TEFM, PPIH, HNRNPA2B1, CBX3, SP1,
SLC24A1, KIAA0930, INTS14, CREM, CCDC117, ZNF724, UBE2D3, TOP3A, SMCR8, SH2D2A, POLR3E, PGAM1, PAF1, NTRK1, NAF1, HSPE1-MOB4, HSPE1, HSPD1, CISD2, CCDC97, TSLIG2, ZNF503, STK35, RAD52, NRL,
NME7, DCAF11, BLZF1, COA6, C9orf72, ZNF273, XRCC4, TMEM167A, SRGAP2B, SLC25A36, SLC25A19, MDM4, KXD1, INTS10, H3C6, RUMY4, COPB2, C6orf89, ARMC1, APC, ANP32E, SPSB3, POLR1H, OPA1, ABLIM1,
ZNF607, UBOX5, RPA2, PDCD6, MORN2, FASTKD5, DHX57, BANP, ZNF473, VRK3, LSM10, ASAH2B, VPS72, NPRL2, MCTS1, KNTC1, INKA2, IFT46, IARS1, DDX59, DDX20, CYB561D2, BBS5, ATXN7, TAF11,
PARP2, NUFIP2, MRPL19, LENG8, GIPC1, DUSP6, BRIP1, ANKS1A, ZNF791, ZNF490, VPS29, UPF3B, UFC1, TRIL, SEC22B, RAD9B, PSMD14, PDSS2, PDCD6IP, LGALS3BP, BET1, WDR54, TPM3, TMEM51, TM9SF4,
STX18, NAT10, C2orf81, ALG10, TEN1, TAF6, PRC1, PNPLA8, GTPBP10, GORAB, GGA1, CNPY4, C1GALT1, BMF, BACE1, ACOX1, VIPAS39, TSPAN5, RSPH3, PSMA1, PHKG2, AHSA1, ACADVL, RPTOR, TMEM128,
PRAF2, LSM11, ILF2, DNAJB12, ATP6V0D1, SEMA3A, REEP6, RARS2, PCSK4, ORC3, MCCC1, LTN1, BOLA1, ZMAT5, UQCR10, RARS1, PELO, NFYC, KCTD9, ITGA1, H2BC15, H2AC15, FLVCR1, EMC4, COG3,
CDK5RAP3, CDCA2, UBC, SHPRH, NFATC2IP, HIBCH, ZNF484, RHBDD3, PYCR2, MIA3, EWSR1, CRB1, ZSCAN22, VAMP4, TMLHE, SPRY3, RALGAPB, VCF2, AP2S1, SUPV3L1, SEC23B, NUP214, MRPS15, MKLN1, GFM1,
ELP3, ALG14, ZNF184, ZNF132, TOMM7, SVEP1, SLC39A9, ERH, ARL4D, ACTR6, UCHL5, TAF13, RO60, RAPGEF6, NOL11, MRPL3, GRIPAP1, ATP5MC1, ATF6, NRDE2, NEURL4, EEF1AKMT2, ZNF529, TMEM45B, SYVN1,
PPP2R1A, MC4R, ITSN1, GTF3C2, CRYZL1, BRMS1L, ZUP1, THRAP3, PDIA5, EFHD1, TCTA, SNRPG, RHOA, PBRM1, MTOR, LAMTOR4, H4C8, GNL3, DARS2, CENPL, ZNF726, VTN, UQCRC2, STPG2, SLC30A5,
SARM1, ROBO3, PRPF6, PLCH1, GLYATL1, GET3, FDXR, DCAF10, AKIRIN2, ACTR3, THAP9, SUGP1, SLC35A5, SEC31A, RADIL, P2RX6, NCSTN, MED13, MAU2, COPA, ATG3, ZNF626, WDTC1, SDR39U1, MSH2,
GTF2B, FZD1, FNTB, CFAP69, AASDH, WDR6, TIGD2, SPC24, POLQ, FAAP24, CEP89, ZNF91, ZNF77, ZNF430, CDC50A, SOCS7, SMN2, SMN1, P4HB, FOXP1, CYB5R4, SLC39A1, RPL6, KCNQ1, EIF3F

Factor: PITX3 (paired like homeodomain 3)
